Choline Alfoscerate
Homo sapiens, DSigDB

Evidence: text mining of abstracts

Genes named with it (4):
- MAS1 (MAS1 proto-oncogene, G protein-coupled receptor): PMID 21823183, 23878023, 24922514, 24342968, 21080935, 20507057
- GDPD5 (glycerophosphodiester phosphodiesterase domain containing 5): PMID 24764256, 24447408, 22279038, 22279038, 23589856, 23589856
- YWHAG (tyrosine 3-monooxygenase/tryptophan 5-monooxygenase activation protein gamma): PMID 20306302, 20380879, 23878023, 20716336, 20716336
- USO1 (USO1 vesicle transport factor): PMID 24145773, 24166560, 24331847, 21156273, 23969973, 23161088
